Phenotype: Rhizomelia
Species: Homo sapiens
Database: Human Phenotype Ontology gene annotations
Description: Disproportionate shortening of the proximal segment of limbs (i.e. the femur and humerus).
Identifier: HP:0008905
Synonyms: Disproportionately short upper portion of limb; Rhizomelic dwarfism; Rhizomelic limb shortening; Rhizomelic short limbs; Rhizomelic short stature; Rhizomelic shortening
Parent terms: is a Disproportionate short-limb short stature; is a Limb undergrowth
Child terms with annotated genes: Rhizomelic arm shortening (11); Mesomelic/rhizomelic limb shortening (2); Rhizomelic leg shortening (3)

Genes with this phenotype in their diseases (66):
- ACAN (aggrecan): spondyloepimetaphyseal dysplasia, aggrecan type (OMIM:612813, 3/3); Spondyloepimetaphyseal dysplasia, aggrecan type (ORPHA:171866, very frequent)
- AGPS (alkylglycerone phosphate synthase): rhizomelic chondrodysplasia punctata type 3 (OMIM:600121)
- ALG12 (ALG12 alpha-1,6-mannosyltransferase): ALG12-congenital disorder of glycosylation (OMIM:607143)
- ALG9 (ALG9 alpha-1,2-mannosyltransferase): ALG9-CDG (ORPHA:79328, occasional)
- ARCN1 (archain 1 coat protein complex I subunit delta): short stature, rhizomelic, with microcephaly, micrognathia, and developmental delay (OMIM:617164, 3/4)
- B3GAT3 (beta-1,3-glucuronyltransferase 3): Larsen-like syndrome, B3GAT3 type (OMIM:245600, occasional)
- B3GLCT (beta 3-glucosyltransferase): Peters plus syndrome (ORPHA:709, occasional); Peters plus syndrome (OMIM:261540)
- CEP120 (centrosomal protein 120): short-rib thoracic dysplasia 13 with or without polydactyly (OMIM:616300)
- CEP57 (centrosomal protein 57): mosaic variegated aneuploidy syndrome 2 (OMIM:614114, 3/6)
- CFAP410 (cilia and flagella associated protein 410): axial spondylometaphyseal dysplasia (OMIM:602271, 7/7)
- CHST3 (carbohydrate sulfotransferase 3): CHST3-related skeletal dysplasia (ORPHA:263463, very frequent); spondyloepiphyseal dysplasia with congenital joint dislocations (OMIM:143095); Larsen-like syndrome, B3GAT3 type (OMIM:245600, occasional)
- CILK1 (ciliogenesis associated kinase 1): Cranioectodermal dysplasia 6 (OMIM:621337, 3/3)
- CLPB (ClpB family mitochondrial disaggregase): 3-methylglutaconic aciduria, type VIIB (OMIM:616271, 1/5)
- COG1 (component of oligomeric golgi complex 1): COG1-congenital disorder of glycosylation (OMIM:611209, 2/3); COG1-CDG (ORPHA:263508, frequent)
- COL11A1 (collagen type XI alpha 1 chain): fibrochondrogenesis 1 (OMIM:228520); Autosomal dominant myopia-midfacial retrusion-sensorineural hearing loss-rhizomelic dysplasia syndrome (ORPHA:440354, very frequent)
- COL2A1 (collagen type II alpha 1 chain): Kniest dysplasia (OMIM:156550, 1/1); Torrance type platyspondylic dysplasia (OMIM:151210, 1/2)
- CREB3L1 (cAMP responsive element binding protein 3 like 1): osteogenesis imperfecta type 16 (OMIM:616229, 2/2)
- CRTAP (cartilage associated protein): osteogenesis imperfecta type 7 (OMIM:610682, 8/8)
- CTSK (cathepsin K): Pycnodysostosis (ORPHA:763, occasional)
- DHCR24 (24-dehydrocholesterol reductase): desmosterolosis (OMIM:602398, 2/5)
- DHCR7 (7-dehydrocholesterol reductase): Smith-Lemli-Opitz syndrome (ORPHA:818, occasional)
- DVL1 (dishevelled segment polarity protein 1): autosomal dominant Robinow syndrome 1 (OMIM:180700)
- DYM (dymeclin): Dyggve-Melchior-Clausen disease (OMIM:223800, 2/2); Dyggve-Melchior-Clausen disease (ORPHA:239, frequent)
- EBP (EBP cholestenol delta-isomerase): X-linked chondrodysplasia punctata 2 (OMIM:302960, 5/8)
- FGFR1 (fibroblast growth factor receptor 1): Osteoglosphonic dysplasia (ORPHA:2645, frequent); osteoglophonic dysplasia (OMIM:166250, 2/7)
- FGFR3 (fibroblast growth factor receptor 3): Achondroplasia (ORPHA:15, occasional); severe achondroplasia-developmental delay-acanthosis nigricans syndrome (OMIM:616482); achondroplasia (OMIM:100800, 1/1)
- FLNB (filamin B): Atelosteogenesis type I (ORPHA:1190, frequent); atelosteogenesis type III (OMIM:108721); atelosteogenesis type I (OMIM:108720)
- FZD2 (frizzled class receptor 2): Autosomal dominant omodysplasia (ORPHA:93328, very frequent)
- GDF5 (growth differentiation factor 5): fibular hypoplasia and complex brachydactyly (OMIM:228900, frequent)
- GNPAT (glyceronephosphate O-acyltransferase): rhizomelic chondrodysplasia punctata type 2 (OMIM:222765, 1/1)
- GNPNAT1 (glucosamine-phosphate N-acetyltransferase 1): rhizomelic dysplasia, Ain-Naz type (OMIM:619598, 6/6)
- GPC6 (glypican 6): autosomal recessive omodysplasia (OMIM:258315); Autosomal recessive omodysplasia (ORPHA:93329, very frequent)
- GPX4 (glutathione peroxidase 4): spondylometaphyseal dysplasia, Sedaghatian type (OMIM:250220)
- GSC (goosecoid homeobox): short stature-auditory canal atresia-mandibular hypoplasia-skeletal anomalies syndrome (OMIM:602471, 4/4)
- HDAC6 (histone deacetylase 6): X-linked dominant chondrodysplasia, Chassaing-Lacombe type (OMIM:300863); X-linked dominant chondrodysplasia, Chassaing-Lacombe type (ORPHA:163966, very frequent)
- IFT122 (intraflagellar transport 122): Cranioectodermal dysplasia (ORPHA:1515, very frequent); cranioectodermal dysplasia 1 (OMIM:218330, 11/11)
- IFT140 (intraflagellar transport 140): Cranioectodermal dysplasia 5 (OMIM:621180, 6/6); short-rib thoracic dysplasia 9 with or without polydactyly (OMIM:266920, 1/1)
- IFT43 (intraflagellar transport 43): Cranioectodermal dysplasia (ORPHA:1515, very frequent); cranioectodermal dysplasia 3 (OMIM:614099, 2/2)
- IFT52 (intraflagellar transport 52): Cranioectodermal dysplasia (ORPHA:1515, very frequent)
- IFT80 (intraflagellar transport 80): asphyxiating thoracic dystrophy 2 (OMIM:611263)
- INPPL1 (inositol polyphosphate phosphatase like 1): opsismodysplasia (OMIM:258480)
- KMT2A (lysine methyltransferase 2A): Wiedemann-Steiner syndrome (ORPHA:319182, occasional)
- KYNU (kynureninase): vertebral, cardiac, renal, and limb defects syndrome 2 (OMIM:617661, 1/2)
- LBR (lamin B receptor): regressive spondylometaphyseal dysplasia (OMIM:618019, 3/3); Greenberg dysplasia (OMIM:215140, 7/7); Greenberg dysplasia (ORPHA:1426, very frequent)
- MAB21L2 (mab-21 like 2): colobomatous microphthalmia-rhizomelic dysplasia syndrome (OMIM:615877, 2/6)
- MBTPS2 (membrane bound transcription factor peptidase, site 2): osteogenesis imperfecta, type 19 (OMIM:301014, 1/1)
- MMP13 (matrix metallopeptidase 13): spondyloepimetaphyseal dysplasia, Missouri type (OMIM:602111)
- MTOR (mechanistic target of rapamycin kinase): macrocephaly-intellectual disability-neurodevelopmental disorder-small thorax syndrome (OMIM:616638)
- MYSM1 (Myb like, SWIRM and MPN domains 1): bone marrow failure syndrome 4 (OMIM:618116)
- PCYT1A (phosphate cytidylyltransferase 1A, choline): Spondylometaphyseal dysplasia-cone-rod dystrophy syndrome (ORPHA:85167, very frequent); spondylometaphyseal dysplasia-cone-rod dystrophy syndrome (OMIM:608940)
- PEX7 (peroxisomal biogenesis factor 7): rhizomelic chondrodysplasia punctata type 1 (OMIM:215100)
- PKDCC (protein kinase domain containing, cytoplasmic): rhizomelic limb shortening with dysmorphic features (OMIM:618821, 2/2)
- POC1A (POC1 centriolar protein A): short stature-onychodysplasia-facial dysmorphism-hypotrichosis syndrome (OMIM:614813, 5/5)
- PRKG2 (protein kinase cGMP-dependent 2): spondylometaphyseal dysplasia, pagnamenta type (OMIM:619638, 3/3); acromesomelic dysplasia 4 (OMIM:619636, 1/1)
- PTBP1 (polypyrimidine tract binding protein 1): STAD syndrome (OMIM:621495, 2/2)
- PTH1R (parathyroid hormone 1 receptor): Blomstrand lethal chondrodysplasia (ORPHA:50945, very frequent)
- RMRP (RNA component of mitochondrial RNA processing endoribonuclease): Cartilage-hair hypoplasia (ORPHA:175, very frequent); anauxetic dysplasia 1 (OMIM:607095, 2/2)
- SERPINH1 (serpin family H member 1): osteogenesis imperfecta type 10 (OMIM:613848, 1/1)
- SIK3 (SIK family kinase 3): spondyloepimetaphyseal dysplasia, Krakow type (OMIM:618162, 2/2)
- SLC26A2 (solute carrier family 26 member 2): Atelosteogenesis type II (ORPHA:56304, frequent); Multiple epiphyseal dysplasia type 4 (ORPHA:93307, occasional)
- TBC1D32 (TBC1 domain family member 32): Alsahan-Harris syndrome (OMIM:621307, 1/1)
- TBX15 (T-box transcription factor 15): pelviscapular dysplasia (OMIM:260660)
- TONSL (tonsoku like, DNA repair protein): SPONASTRIME dysplasia (ORPHA:93357, frequent); spondyloepimetaphyseal dysplasia, sponastrime type (OMIM:271510, 3/9)
- WDR19 (WD repeat domain 19): Cranioectodermal dysplasia (ORPHA:1515, very frequent); asphyxiating thoracic dystrophy 5 (OMIM:614376, 1/1)
- WDR35 (WD repeat domain 35): cranioectodermal dysplasia 2 (OMIM:613610, 2/2); Cranioectodermal dysplasia (ORPHA:1515, very frequent)
- WNT5A (Wnt family member 5A): autosomal dominant Robinow syndrome 1 (OMIM:180700)

Further genes annotated to more specific terms (5):
ASXL1 CSPP1 FGFR2 KIAA0586 SHOX
